esophageal
Homo sapiens, Harmonizome dataset GeneRIF Biological Term Annotations

Set type: biological term
Association: gene-biological term associations from literature-supported statements describing functions of genes
Measurement: association by literature curation

Genes (927):
HDAC1, MT1G, ETS2, GHRL, MIR183, DKK3, BMP7, SDC2, MIR143, ADAM12, CD44, ST14, NFKB1, LTA, TLR4, TIMP1, CADM1, SDR9C7, ATP7B, MIR21, REPS2, ADRB2, HHIP, XIAP, CD59,
GSTP1, KRT19, XAF1, CCL22, LRP1B, OIP5, SLC2A2, LTBP4, PIWIL1, CDC25B, FAP, PHF2, CAP1, PRKD1, ALOX5, GATA6, CCDC88A, CTLA4, MT3, YY1, THRB, PITX2, MIR98, DSG2, MPO,
NKX2-1, HPSE, PHB1, KLF4, ITGB1, SOX9, MIR451A, PLAU, MIR27A, TP63, ADAMTS9, POU2F1, PXN, MIR145, TAC1, BIRC5, BSG, GPX2, SMO, CHRNA3, AKR1B10, SYTL2, BRCA2, PTTG1, HSPA2,
EYA4, CD55, TRAF6, SEMA4C, THBS1, KRAS, NPR1, RGS22, MIR150, ABCC4, MSLN, SCEL, AIFM1, GBP2, SPP1, PKM, PDPN, TP53BP1, SMAD6, BAG1, TBK1, RXRA, UCHL5, MIR196A2, FGF7,
TFF3, PRDX6, ZMAT3, PINX1, CYP3A4, CYP2C8, GADD45A, TRPV4, VIM, CXCL8, RRAD, HAX1, MAP3K3, MIR205, S100A4, CIP2A, MIR34A, XPA, RSRC2, COPS5, RFC3, CHRNA5, CHGA, UGT2B4, ETV1,
COL4A6, PTCH1, MIR133A1, HTRA1, RARA, GPR39, SLC2A8, XRCC1, CIAPIN1, KDM5B, ERCC3, WASL, SLC2A6, GSK3B, MIR18A, SPHK1, MDM2, TAPBPL, PPARG, TIMP2, PTPRO, PLCE1, ERBB3, ADH4, MICB,
TK1, BUB1B, FOXA1, SBNO1, LIMS1, PRDM2, SULF1, VEGFA, SERTAD1, CYP2E1, TWIST1, NCOR1, ENG, MUC2, CTSL, RAP1B, NOX5, WNT1, AQP3, FN1, INHBA, TMEFF2, SELENBP1, HOXA9, RASSF1,
MIR338, TGFB2, MACC1, ATF4, UCHL1, AXL, EIF4EBP1, YBX1, STMN1, CALCA, NKX2-8, BMI1, GGCT, ERBB4, MMP3, LOX, TNF, TEP1, WWOX, CXCL2, MAP2K2, SLC39A6, MYEOV, SMN1, MYH9,
PLK1, APC, TNRC6A, MIR34C, DPP4, KLRB1, MGMT, UGT1A1, HK1, HK2, ADH1C, MIR129-2, SLC2A1, DACT2, STAT3, CSAG2, SHMT1, MST1R, MICA, PIN1, UGT1A8, ECRG4, PROM1, CXCR2, REG1A,
SOX6, NOTCH3, GATA4, ERBB2, ZEB2, OSMR, LASP1, TGM3, MKI67, MAPK1, DIRAS1, ADGRG1, CCKAR, BCL2L1, STC1, IL12B, ATM, JUN, CSNK2A1, GNL3, RAB11A, IL18, CLU, KDR, RACK1,
TERC, SNCG, TLR5, PTGS2, MIR126, BRAF, IL17A, AGTR2, MAGED1, WIF1, RRM1, OPRK1, IL6, MLH1, GATA3, EZR, CASP9, LAMC1, IL1B, TLR9, FOXC2, MUC1, BECN1, GOLPH3, ARL6IP5,
TBX21, KLRK1, CCNG2, FGFR1, SELE, POU5F1, KPNA2, ARID1A, KRT4, MAPK14, PTEN, RLN2, KCNJ6, SLC12A2, UPK1A, NR1I2, IL6R, EPHB4, MIR214, PYGO2, FSCN1, ESR1, CLDN1, EHD2, HSPA1A,
PGC, STC2, TFF1, HGF, SLC31A1, EIF4E, MMP9, CTNND2, SERPINH1, NDRG2, XRCC3, RAB37, FOS, CEACAM5, MAPK13, GADD45G, RNF34, PRSS3, PDGFRA, PDGFD, HMGA2, FHIT, HLA-DQB1, PBX1, MIR203A,
TGM2, ARHGEF5, VCAM1, GPX3, RARRES1, MIR373, F3, HMOX1, USP22, PDGFB, FADD, IGF2, HLA-DRB5, AGER, TRIM29, XRCC2, XPO1, CDKN2A, S100A1, TLR2, CD24, GRM5, MIR518B, RAP1A, MIR26A1,
EMP3, TNC, SOX17, SKIL, FXYD5, ABCC2, HLTF, ERAS, ALCAM, COXFA4L3, CLDN6, MIR200B, STAT6, SOD2, SAMD9, LAMC2, TSGA10, ABCG2, SLC22A17, MIR200C, PDPK1, CXCL12, SGTA, ALOX15B, MMP2,
HOXA13, CLMP, BRF2, MAN2C1, HOXD9, MMP12, DCLK1, MIR125A, CNR2, CNTN1, CREBBP, CLDN4, ADH7, CTSK, AGO2, F2R, WT1, BMP4, SFRP1, CTAG2, G3BP1, SLC11A1, NGF, BRCA1, DAB2,
JUP, NOTCH1, RECK, EPCAM, SPINK7, MIR196A1, PLEC, CCL17, ADH1B, MIR10A, GDF7, MDC1, SPARC, IFITM1, PTP4A3, MAP2K6, THY1, EGF, MIR577, MCM4, PTP4A1, ITGAV, EMILIN3, GNAS, STK11,
EPHA1, DENND2D, CTAG1B, CD274, FBXW7, TRIM21, CLDN2, LDHA, HBEGF, S100A14, PABPC1, LAP3, SLC9A1, TLR7, NDUFAF2, TGFB3, ACE, MIR499A, CASQ1, PADI4, CCND1, AR, IGFBP3, IL23R, IL13,
CCL26, HK3, KCNH1, NELL1, MIR155, IFNG, MUC16, HOTAIR, XPC, CTTN, RBMS3, JAK1, LDHB, CBR3-AS1, PSMD10, MLH3, RHBDF2, IGF1R, POLB, CLDN7, MYB, CYP3A5, MTA1, HLA-G, DSG1,
SERPINB3, CD47, HIF1A, CRTC1, DNMT3A, EFTUD2, MUC4, SLC52A3, GATA5, TBL1XR1, KCNJ5, CD34, CACNA1C, PTPN12, LATS2, KISS1, MAP2K1, FRAT1, PCLAF, CCNB1, SLC2A4, AKT1, CLPTM1L, ANXA1, PIK3C2B,
EPOR, PPP1R1B, TP73, CENPH, CAV1, HOXC6, BCL2, CCNH, TNK2, HSPB2, CKS1B, PTK2, BNC2, HADHA, GRP, PLA2G2A, RHOC, FASN, CDK7, TPX2, PTGER2, CXCL16, CDX2, MAL, SOX3,
ETV4, TYRO3, EIF5A, LPP, EP300, LGALS7, ERCC1, ALOX12, AMFR, ABCB1, EGR1, AXIN1, WNT2B, STOML2, TP53, RUNX3, PDCD4, CHRNB4, RRM2, TNFRSF1B, HSPH1, CRP, SOX2, CTSB, SLC2A3,
MIRLET7A1, CCN1, PSAP, GLI2, SYF2, FBN2, GPX7, PDE4DIP, PGA3, NOG, REG1B, IL3, PRKCI, GJB2, PAG1, DROSHA, KISS1R, MTDH, S100A8, PML, PIK3CG, IGF2BP3, CDX1, CARD6, DNMT3B,
SIGMAR1, RASSF10, EDN1, NGFR, LOXL2, PDIA4, RELA, ERAP1, RIOX2, TERT, UNG, CDKN1A, FLG, FASLG, COL6A1, MDM4, PEBP1, HMGCR, IL10, ST7, JAK2, DKK1, CCNA2, RAN, AKAP12,
CDK2AP1, MIR142, PTX3, HLA-B, RB1, CTSD, SMAD7, CALR, TRPV1, GSTM1, TCEAL1, NFE2L2, SKP2, MIR139, CXCL10, CLDN3, CST3, TOP1, MIF, MYC, BIRC7, F2RL1, AGTR1, SFN, NAT1,
CFL1, CAV2, DUSP6, NDRG1, CDKN1B, GALNT3, MTHFR, MIR296, AURKB, CHFR, CTNND1, PRDX1, VDR, ADRB1, AGK, MMP15, CKS2, PPP1R13L, UBE2C, KIT, BGN, PRDX2, CARD8, MIR191, FLT1,
CDC42, MIR107, HSPA8, MIR30E, CDH2, BABAM2, SNTA1, FAT4, SNAI1, NOS2, PDIA3, RPS6, MIR375, TAP1, MAPK3, TBX5, ID1, FGF2, WNT2, NUDT6, BDNF, CCKBR, LYPD3, PLN, MIR34B,
CTNNBL1, AKT2, GLI3, APEX1, EPHX1, TNFRSF12A, SDC1, GSTA1, GLI1, SLC7A11, PECAM1, PTK6, MMP7, LEP, RRM2B, PTGES, CCR7, TGFB1, S100A2, ZEB1, AURKA, KRT7, ELK1, TYMS, CYP24A1,
MYO9B, CDKN1C, DAPK1, SPTAN1, PKP1, RETREG1, SOST, TNFRSF6B, SERPINA1, CHEK2, CTNNB1, SEL1L, KCNJ9, CD151, TMPRSS11A, CD1D, MIR148A, MCL1, SMAD4, NCOA3, OGG1, UHRF1, PSMB8, PTRH2, AKR1C2,
PPL, IGF2R, LTO1, PBX2, MKRN1, ESR2, ROCK2, VEGFD, IGF1, TFRC, RBP4, POSTN, ANGPT1, MMP26, MIR302B, MIR106A, IST1, LLGL1, MMP10, GSTT1, IMP3, MIR1256, SPA17, HSPB1, FOXP3,
VHL, CTBP2, COL8A2, VEGFC, BAX, CCAR2, CAPN10, CRABP1, CCN4, PAWR, CHI3L1, S100A9, ELMO1, GHR, DCC, DCN, HSP90B1, EIF5A2, MSH3, TM4SF5, TIMP3, PGF, EBAG9, TOM1L1, MAPRE2,
CXCR4, MIR25, PON1, AHRR, LGR5, DELEC1, MET, KRT34, WRN, ABL1, RBP1, ABCE1, ALDH2, ANXA2, ADIPOQ, PSCA, ERCC2, MIR10B, FSCN2, HLA-DRB1, TFPI2, GDNF, XRCC5, RAF1, NQO1,
PDCD1, PRKCD, VSIG1, MTOR, EGFR, MMP21, ATP2A2, OPRM1, SOCS1, TGFBR2, CNR1, MIR146A, MIR192, ULK1, TNFRSF10B, COMT, HSPA5, CLDN5, CCNE1, SPRR3, ABAT, HLA-A, CDH1, PCNA, HOXC8,
LGI1, BTG1, UBE2S, AFAP1L2, MIR124-1, CSNK2B, ADAR, CYP1A1, MMP13, NRAS, PLCD1, SFRP2, KRT20, SPINT2, L1CAM, CDKN2B-AS1, SERPINE1, CACNA2D3, CT47A11, TIAM1, TP53INP1, FOXM1, IDO1, FAS, GRN,
NR1H4, PDCD1LG2, IL12RB1, ITGA6, MSH2, CRNN, CANX, ALDH1A1, GAST, EVA1A, GAEC1, MIR16-2, MIR574, EDNRB, NME1, PIM1, SUFU, MIR138-1, RHOA, EEF1D, VTCN1, SNAI2, MCM2, IL2, PROX1,
DNMT1, PIK3CA, PTPN1, SKI, RARB, DLEC1, ITGA4, EZH2, CYP2C9, DPYD, RUNX1, TGFBR1, SULT1A1, MAGEA4, SCGB3A1, CDH13, JUNB, DOCK2, SHH, TSPAN8, POLR1H, NAPSA, MIR141, CREM, HDC,
ETV5, CASR, TLR3, CA9, NAT2, CCL2, MIR625, CD46, CFAP251, MDK, FOXF1, RAD51, AHR, SOX4, NFKBIA, YAP1, LETMD1, CXCR1, DSG3, DSC2, MIR133B, CXCL1, MIR99A, MIR100, BMP6,
MT2A, MMP1
